GO term: sterol response element binding
Species: Homo sapiens
Database: Gene Ontology annotations
Description: Binding to a sterol response element (SRE), a nonpalindromic sequence found in the promoters of genes involved in lipid metabolism.
Identifier: GO:0032810
Synonyms: SRE binding
Parent terms: is a RNA polymerase II cis-regulatory region sequence-specific DNA binding
Aspect: molecular function
Evidence codes: IDA direct assay; IGI genetic interaction

Genes annotated directly (3):
- NR1H3 (nuclear receptor subfamily 1 group H member 3): enables, IDA PMID:19628791
- SMAD3 (SMAD family member 3): enables, IGI with TGFB1 PMID:25605017
- SREBF1 (sterol regulatory element binding transcription factor 1): enables, IDA PMID:16407292; IDA (part of positive regulation of miRNA transcription; occurs in neuron) PMID:31501273
